Organism: Escherichia coli K-12
Source: Gene Ontology annotations
Aspect: molecular function
Evidence codes: IDA direct assay

Genes annotated directly (1):
- rtcB: enables, IDA PMID:24218597

Further genes annotated to more specific terms (2):
ligB, ligA

GO term: DNA ligase activity
Catalysis of the formation of a phosphodiester bond between the 3'-hydroxyl group at the end of one DNA chain and the 5'-phosphate group at the end of another. This reaction requires an energy source such as ATP or NAD+.
Identifier: GO:0003909
Parent terms: is a ligase activity, forming phosphoric ester bonds; is a catalytic activity, acting on DNA
Child terms with annotated genes: DNA ligase (NAD+) activity (2)
